# KRN-633

Organism: Homo sapiens
Source: Probes & Drugs

Targets (5):
- KDR (kinase insert domain receptor): inhibitor; drug target
- FLT1 (fms related receptor tyrosine kinase 1): inhibitor; biochemical pActivity 9.0; cellular pActivity 9.0
- PDGFRA (platelet derived growth factor receptor alpha): biochemical pActivity 6.01
- FLT4 (fms related receptor tyrosine kinase 4): inhibitor; biochemical pActivity 6.9
- KIT (KIT proto-oncogene, receptor tyrosine kinase): biochemical pActivity 5.36
